# regulation of telomere maintenance via telomerase

Organism: Danio rerio
Source: Gene Ontology annotations
Aspect: biological process
Evidence codes: IBA biological aspect of ancestor; IEA electronic annotation

Any process that modulates the frequency, rate or extent of the addition of telomeric repeats by telomerase.

Genes annotated directly (2):
- atm (ATM serine/threonine kinase): involved in, IEA
- terf2 (telomeric repeat binding factor 2): involved in, IBA

Further genes annotated to more specific terms (1):
acd

Identifier: GO:0032210
Parent terms: is a regulation of telomere maintenance via telomere lengthening; is a regulation of DNA biosynthetic process
Regulates: regulates telomere maintenance via telomerase
Child terms with annotated genes: negative regulation of telomere maintenance via telomerase (1)
